# condensed nuclear chromosome kinetochore (GO:0000778)

Organism: Saccharomyces cerevisiae
Source: YeastEnrichr library GO Cellular Component 2018
Set type: genes annotated to a Gene Ontology cellular component

Genes (45):
AFT1, BIK1, BIR1, BUB1, BUB3, CBF2, CEP3, CHL4, CIN8, CSM1, CTF13, CTF19, CTF3, DSN1, FIN1, GLC7, IML3, IPL1, KAR9, KRE28, MAD1, MAD2, MAD3, MAM1, MCM16,
MCM21, MCM22, MIF2, MPS1, MTW1, NDC80, NNF1, NSL1, NUF2, OKP1, PLC1, SGO1, SLK19, SLX8, SPC105, SPC24, SPC25, STU2, ULS1, YBP2
